# sulfate transport (GO:0008272)

Organism: Drosophila melanogaster
Source: FlyEnrichr library GO Biological Process 2018
Set type: genes annotated to a Gene Ontology biological process

Genes (15):
Bmcp, CG16736, CG5002, CG5404, CG6125, CG6928, CG7912, CG9702, CG9717, Dic1, Dic2, Dic3, Dic4, Esp, Prestin
